# cadmium ion transport

Organism: Arabidopsis thaliana
Source: Gene Ontology annotations
Aspect: biological process
Evidence codes: IDA direct assay; IMP mutant phenotype; TAS traceable author statement

The directed movement of cadmium (Cd) ions into, out of or within a cell, or between cells, by means of some agent such as a transporter or pore.

Genes annotated directly (7):
- DTX1 (MATE efflux family protein): acts upstream of or within, IDA PMID:11739388
- HMA4 (heavy metal atpase 4): acts upstream of or within, IMP PMID:15670847
- IRT1 (iron-regulated transporter 1): acts upstream of or within, TAS PMID:11500563
- NRAMP1 (natural resistance-associated macrophage protein 1): acts upstream of or within, TAS PMID:11500563
- NRAMP3 (natural resistance-associated macrophage protein 3): acts upstream of or within, TAS PMID:11500563
- NRAMP4 (natural resistance associated macrophage protein 4): acts upstream of or within, TAS PMID:11500563
- PEN3: acts upstream of or within, IMP PMID:17355438

Further genes annotated to more specific terms (4):
AT1G02260 HMA1 HMA2 NRAMP6

Identifier: GO:0015691
Synonyms: cadmium transport
Parent terms: is a transition metal ion transport
Child terms with annotated genes: cadmium ion transmembrane transport (8)
